Organism: Pseudomonas aeruginosa PAO1
Source: Gene Ontology annotations
Aspect: molecular function
Evidence codes: IEA electronic annotation

Genes annotated directly (1):
- nhaB (Na(+)/H(+) antiporter NhaB): enables, IEA

Further genes annotated to more specific terms (19):
gltS, nhaP, PA0216, PA1054, PA1055, PA1056, PA1057, PA1058, PA1059, PA2042, PA2252, PA2533, PA3573, PA3641, PA3660, PA4136, PA4822, PA5473, putP

GO term: sodium ion transmembrane transporter activity
Enables the transfer of sodium ions (Na+) from one side of a membrane to the other.
Identifier: GO:0015081
Synonyms: sodium transporter activity
Parent terms: is a metal ion transmembrane transporter activity
Child terms with annotated genes: solute:sodium symporter activity (9); sodium:proton antiporter activity (11)
